response to epidermal growth factor
Homo sapiens, Harmonizome dataset GO Biological Process Annotations 2025

Any process that results in a change in state or activity of a cell or an organism (in terms of movement, secretion, enzyme production, gene expression, etc.) as a result of an epidermal growth factor stimulus. (Gene Ontology, GO_0070849)

Link: http://amigo.geneontology.org/amigo/term/GO:0070849
Set type: biological process
Association: gene-biological process associations from curated gene annotations
Measurement: association by literature curation

Genes (32):
- AKT1 (AKT serine/threonine kinase 1)
- CRIPTO3 (cripto, EGF-CFC family member 3)
- DAB2IP (DAB2 interacting protein)
- DUSP22 (dual specificity phosphatase 22)
- DUSP3 (dual specificity phosphatase 3)
- EEF1A1 (eukaryotic translation elongation factor 1 alpha 1)
- EGFR (epidermal growth factor receptor)
- ERBB2 (erb-b2 receptor tyrosine kinase 2)
- FOXC1 (forkhead box C1)
- GAREM1 (GRB2 associated regulator of MAPK1 subtype 1)
- INPP5K (inositol polyphosphate-5-phosphatase K)
- IQGAP1 (IQ motif containing GTPase activating protein 1)
- KNSTRN (kinetochore localized astrin (SPAG5) binding protein)
- MAPK1 (mitogen-activated protein kinase 1)
- MAPK3 (mitogen-activated protein kinase 3)
- MARS1 (methionyl-tRNA synthetase 1)
- MBD4 (methyl-CpG binding domain 4, DNA glycosylase)
- PDE8A (phosphodiesterase 8A)
- PDPK1 (3-phosphoinositide dependent protein kinase 1)
- PLCG1 (phospholipase C gamma 1)
- PTPN11 (protein tyrosine phosphatase non-receptor type 11)
- PTPN12 (protein tyrosine phosphatase non-receptor type 12)
- SNAI2 (snail family transcriptional repressor 2)
- SOX9 (SRY-box transcription factor 9)
- STAT5B (signal transducer and activator of transcription 5B)
- SYAP1 (synapse associated protein 1)
- TPR (translocated promoter region, nuclear basket protein)
- VIL1 (villin 1)
- ZFP36 (ZFP36 zinc finger CCCH-type)
- ZFP36L1 (ZFP36 like 1 zinc finger CCCH-type)
- ZFP36L2 (ZFP36 like 2 zinc finger CCCH-type)
- ZPR1 (ZPR1 zinc finger)
